intracellular oxygen homeostasis
Xenopus tropicalis, Gene Ontology annotations

A homeostatic process involved in the maintenance of a steady state level of oxygen within a cell.

Identifier: GO:0032364
Synonyms: cellular oxygen homeostasis
Parent terms: is a intracellular chemical homeostasis
Aspect: biological process
Evidence codes: IBA biological aspect of ancestor

Genes annotated directly (2):
- epas1 (endothelial PAS domain protein 1): involved in, IBA
- hif1a (hypoxia inducible factor 1 subunit alpha): involved in, IBA
